# dof43 binding targets

Organism: Arabidopsis thaliana
Source: Plant Cistrome DAP-seq (O'Malley et al. 2016)
Assay: DAP-seq on native, methylated leaf genomic DNA
Peaks: 87
Target rule: peak summit from 1,000 bp upstream to 200 bp downstream of the gene start

Genes with a peak near their start (17):
SAP130a, AT3G41761, AT4G13710, LPPgamma, GPX2, AT1G27752, AT1G73350, ZIP7, GLL22, AT2G01023, AT1G23880, AT2G16668, AGL12, AT3G24535, AT4G04180, AT3G60450, AT5G19680

Family: C2C2dof
GEO sample: GSM1925202
